Organism: Homo sapiens
Source: ChEA3 tissue library, heart
Content: genes co-expressed with the factor in samples of this tissue

Co-expressed genes (300):
SPATA31A6, RP11-471J7.1, CKS1BP5, RP11-575M4.1, RP11-467N20.7, RP11-815J4.5, VTI1BP3, SLC9B1P2, CYCSP48, HELT, OR2M2, RP1-37N7.5, RP1-85D24.2, OR5F2P, RP11-583F24.5, RAD23BP2, RP11-183K14.1, RP11-758G22.1, RP4-724P12.1, AC073465.2, VCY, VCY1B, CT47A7, CHCHD3P1, USP17L8,
RP11-1072C15.7, CST13P, RP11-500G9.1, VTA1P2, RP11-441A11.1, HNRNPA1P18, AC010095.6, RP11-164C12.1, TRIM64EP, FARSBP1, RP11-393K19.1, OR7E83P, TPRKBP1, RP11-471N19.1, ATP5MC1P6, SUMO1P1, OR10G8, ARL6IP1P1, RP11-322A17.1, RP5-1128N12.2, ROBO2P1, GLUD1P9, RP11-260A9.1, RP11-366N18.2, RP11-775E10.1,
ACTR3BP3, RP11-98F19.1, SPATA31A1, RP11-281B1.2, RP11-142L4.2, BLOC1S2P1, MTND4LP16, RP4-673D20.5, TUBB8P10, HMGB1P30, RP11-25D10.2, RP11-958J22.2, RP11-30K9.7, HS3ST6, UBE2WP1, RP11-164N20.2, SNRPCP15, OR11H3P, PPY2P, TMBIM7P, RP11-804M7.2, ZNF863P, OR8U3, CETN1, PRPF38AP1,
PIP5K1P2, ZNF519P1, CTB-14A14.2, PRSS38, HPRT1P3, OR1A2, AC073135.2, RP11-395B20.2, OR5H8, FOXN3P1, WBP1LP3, CRYGFP, GSC2, CTC-431G16.3, HMGB3P11, CLPSL1, RP11-396C23.3, CH17-38B12.4, BCRP9, RP11-265G8.3, WDR95P, RP11-361A23.3, RP11-136I14.3, RP11-646J21.7, GPR139,
PFN3, CTD-2060F24.1, MTND6P9, CTA-714B7.4, AP000351.13, CTD-2347I17.1, TRBJ2-6, EIF4EP5, NUS1P4, RAB42P1, RP1-73A14.1, DNAJC19P4, RP11-366M4.17, SEPHS1P7, RP11-141P6.1, RP11-967K21.2, ARL2BPP2, AC010967.1, FKBP4P8, IGHV3OR16-6, GS1-388B5.1, CACNG5, EVPLL, TRIM51, GAPDHP26,
SFPQP1, TRBJ2-4, MTCO3P27, MRPS16P1, RP11-8J9.5, POLR2KP2, MRPS11P1, POU5F1P2, ASNSP4, BICD1P1, NUCLEOLINP2, CTD-2132H18.3, RP11-281P11.1, REXO1L3P, TUBB4BP3, AP000351.4, DPPA2P2, RP4-785J1.1, RP4-801G22.2, RP11-325O24.1, KB-1410C5.4, HPRT1P2, OR52L2P, AC079199.2, OR9H1,
AC006989.2, RP11-640N20.9, GOLGA6L16P, MAGEB16, AC009161.1, CTC-233O10.1, RP11-325O24.2, SPATA31A5, RP11-587P21.1, OR4D6, PRR23A, RP5-1158E12.2, HMGB1P42, CDK5P1, RP11-76H14.5, CTD-2017D15.1, CTC-518B2.8, OR5H3P, GRAMD4P5, RP11-18B16.1, AC008834.2, RBMXP1, RPL12P46, ENSAP1, MTCO1P6,
AC004920.2, IGHV1-67, IGLV3-32, AP000593.5, RP11-369J21.11, RP11-536C10.11, SDHDP1, FAM8A3P, RP11-710N8.3, MTND4LP22, IGFL1P2, RP11-183C12.1, IGHVIII-20-2, FTLP19, IGLV5-48, RP11-413N13.1, RP11-534P19.1, RP11-706C16.13, LL22NC03-24A12.8, RIOK3P1, TRBJ2-2, RP11-142I2.1, CTD-2533K21.3, PRELID1P2, GHC-1077H7.2,
LCE1D, FCF1P6, ALG1L3P, KRTAP4-5, NAP1L4P2, AC023449.2, MTND2P6, RP11-630H24.4, AC011998.4, AC003958.6, RP11-1079J22.1, SPMIP9, KRTAP3-2, BTF3P15, BIRC8, RP11-535I24.2, RP11-290L1.7, ANHX, RP11-210L7.1, PIEZO1P2, SNRPCP20, RP3-431P23.2, SLC20A1P3, WASF5P, AARS1P1,
AC009965.1, AC124944.4, AF254982.2, AP000244.11, CDY6P, CFTRP3, CH17-132F21.4, CST2P1, CTD-2011G17.1, CTD-2535P7.2, CTD-3020H12.3, CYCSP22, CYP2C61P, GU182353.1, IGHV3OR16-10, IGLVVI-25-1, KRT128P, KRTAP8-3P, MED28P4, MTCYBP5, NPS, OR10T2, OR4K5, OR52J3, OR5BN1P,
OR7G3, OR8U1, PIGPP4, POU5F1P7, PPIAP17, PRR21, RBM22P7, RP1-90J4.2, RP11-1137G4.4, RP11-113D6.3, RP11-154D9.1, RP11-163O19.10, RP11-281H11.2, RP11-285A15.1, RP11-296L20.1, RP11-323K10.1, RP11-344A7.1, RP11-407A16.8, RP11-44K6.5, RP11-488I4.2, RP11-528M18.3, RP11-536C10.21, RP11-589M2.1, RP11-726G23.6, RP11-796L2.1,
RP11-80F22.16, RP13-643D4.1, RP3-357I16.1, RPS29P24, RPS29P25, TRIM60P16, VENTXP2, XXBAC-BPG13B8.11, AC073464.6, CTD-2336O2.2, DEFA7P, IGHV3-29, RP11-408E5.6, HOXD12, LRRC34P1, AC062022.1, AC112719.1, RP11-492C2.1, RAB28P3, OR4Q2, RP11-740C1.2, RP3-358H7.1, UBE2D3P4, ACTR3BP5, OR4F6

Transcription factor: ETV3L (ETS variant transcription factor 3 like)
